# BREXANOLONE

Organism: Homo sapiens
Source: Harmonizome dataset DGIdb Drug Targets 2026
Set type: drug
Association: protein-drug associations by data aggregation and curation
Measurement: association by data aggregation

Genes (16):
GABRD, GABRA1, GABRG2, GABRB2, GABRG3, GABRA4, GABRA6, GABRA3, GABRA2, GABRA5, GABRQ, GABRG1, GABRE, GABRB3, GABRB1, GABRP

Link: https://dgidb.org/results?searchType=drug&searchTerms=BREXANOLONE
